# negative regulation of neuroblast proliferation (GO:0007406)

Organism: Homo sapiens
Source: miEAA, GO Annotations mature

microRNAs (1):
- hsa-miR-137-3p
